Disease: aortic aneurysm
Species: Danio rerio
Database: Alliance of Genome Resources disease annotations
Description: An aortic disease that is characterized by an enlargement (dilation) of the aorta to greater than 1.5 times normal size.
Identifier: DOID:3627
Synonyms: Aortic Aneurysms; AORTIC DILATATION
Parent terms: is a aortic disease; is a Aneurysm
Child terms with annotated genes: Loeys-Dietz syndrome (12); thoracic aortic aneurysm (40); abdominal aortic aneurysm (78)
Evidence codes: IEA electronic annotation

Associated genes (15):
- aoc2 (amine oxidase copper containing 2): implicated via orthology, IEA based on Aoc3 (Rno)
- atp7a (ATPase copper transporting alpha): implicated via orthology, IEA based on Atp7a (Mmu)
- edn2 (endothelin 2): marker via orthology, IEA based on EDN2 (Hsa)
- efemp2a (EGF-like fibulin extracellular matrix protein 2a): implicated via orthology, IEA based on EFEMP2 (Hsa), Efemp2 (Mmu)
- efemp2b (EGF-like fibulin extracellular matrix protein 2b): implicated via orthology, IEA based on EFEMP2 (Hsa), Efemp2 (Mmu)
- elna (elastin a): implicated via orthology, IEA based on ELN (Hsa)
- elnb (elastin b): implicated via orthology, IEA based on ELN (Hsa)
- fbn1 (fibrillin 1): implicated via orthology, IEA based on FBN1 (Hsa)
- hdac4 (histone deacetylase 4): marker via orthology, IEA based on HDAC4 (Hsa)
- klf15 (KLF transcription factor 15): implicated via orthology, IEA based on Klf15 (Mmu)
- ptger4a (prostaglandin E receptor 4 (subtype EP4) a): marker via orthology, IEA based on PTGER4 (Hsa)
- ptger4b (prostaglandin E receptor 4 (subtype EP4) b): marker via orthology, IEA based on PTGER4 (Hsa)
- ptger4c (prostaglandin E receptor 4 (subtype EP4) c): marker via orthology, IEA based on PTGER4 (Hsa)
- serpine1 (serpin peptidase inhibitor, clade E (nexin, plasminogen activator inhibitor type 1), member 1): implicated via orthology, IEA based on Serpine1 (Rno)
- spp1 (secreted phosphoprotein 1): marker via orthology, IEA based on SPP1 (Hsa)

Further genes annotated to more specific terms (114):
- acta1a (actin alpha 1, skeletal muscle a)
- acta1b (actin alpha 1, skeletal muscle b)
- acta2 (actin alpha 2, smooth muscle)
- actb1 (actin, beta 1)
- actb2 (actin, beta 2)
- actc1b (actin alpha cardiac muscle 1b)
- actc2 (actin, alpha, cardiac muscle 2)
- acte1 (actin, epsilon 1)
- adam10b (ADAM metallopeptidase domain 10b)
- adamtsl7 (ADAMTS-like 7)
- adma (adrenomedullin a)
- admb (adrenomedullin b)
- ahcy (adenosylhomocysteinase)
- apcs (amyloid P component, serum)
- apoea (apolipoprotein Ea)
- apoeb (apolipoprotein Eb)
- casp3a (caspase 3, apoptosis-related cysteine peptidase a)
- casp3b (caspase 3, apoptosis-related cysteine peptidase b)
- ccl35.2 (chemokine (C-C motif) ligand 35, duplicate 2)
- ccl38.1 (chemokine (C-C motif) ligand 38, duplicate 1)
- ccl38.6 (chemokine (C-C motif) ligand 38, duplicate 6)
- col1a1a (collagen, type I, alpha 1a)
- col1a1b (collagen, type I, alpha 1b)
- col6a3 (collagen, type VI, alpha 3)
- crp3 (C-reactive protein 3)
- crp4 (C-reactive protein 4)
- crp5 (c-reactive protein, pentraxin-related 5)
- crp6 (C-reactive protein 6)
- crp7 (C-reactive protein 7)
- cxcr3.1 (C-X-C motif chemokine receptor 3, tandem duplicate 1)
- cxcr3.2 (C-X-C motif chemokine receptor 3, tandem duplicate 2)
- cxcr3.3 (chemokine (C-X-C motif) receptor 3, tandem duplicate 3)
- dab2ipa (DAB2 interacting protein a)
- dab2ipb (DAB2 interacting protein b)
- ehf (ets homologous factor)
- ezh2 (enhancer of zeste 2 polycomb repressive complex 2 subunit)
- faslg (Fas ligand (TNF superfamily, member 6))
- flna (filamin A, alpha (actin binding protein 280))
- foxe3 (forkhead box E3)
- fto (FTO alpha-ketoglutarate dependent dioxygenase)
- hmox1a (heme oxygenase 1a)
- hmox1b (heme oxygenase 1b)
- ifng1 (interferon gamma 1)
- il10 (interleukin 10)
- il1b (interleukin 1, beta)
- itgam.2 (integrin, alpha M (complement component 3 receptor 3 subunit), tandem duplicate 2)
- itgav (integrin subunit alpha V)
- kng1 (kininogen 1)
- loxa (lysyl oxidase a)
- mapk8a (mitogen-activated protein kinase 8a)
- mapk8b (mitogen-activated protein kinase 8b)
- mfap5 (microfibril associated protein 5)
- mhc2d8.45b1 (major histocompatibility complex class II d8.45b1)
- mhc2daa (major histocompatibility complex class II DAA gene)
- mhc2dab (major histocompatibility complex class II DAB gene)
- mhc2dbb (major histocompatibility complex class II DBB gene)
- mhc2dcb (major histocompatibility complex class II DCB gene)
- mhc2dga (major histocompatibility complex class II DGA gene)
- mhc2dgb (major histocompatibility complex class II DGB gene)
- mir140 (microRNA 140)
- mmp13a.1 (matrix metallopeptidase 13a, tandem duplicate 1)
- mmp13b (matrix metallopeptidase 13b)
- mmp14a (matrix metallopeptidase 14a (membrane-inserted))
- mmp14b (matrix metallopeptidase 14b (membrane-inserted))
- mmp2 (matrix metallopeptidase 2)
- mmp30 (matrix metallopeptidase 30)
- mmp9 (matrix metallopeptidase 9)
- mthfd1a (methylenetetrahydrofolate dehydrogenase (NADP+ dependent) 1a, methenyltetrahydrofolate cyclohydrolase, formyltetrahydrofolate synthetase)
- mthfd1b (methylenetetrahydrofolate dehydrogenase (NADP+ dependent) 1b)
- mthfr (methylenetetrahydrofolate reductase (NAD(P)H))
- mtr (5-methyltetrahydrofolate-homocysteine methyltransferase)
- mtrr (5-methyltetrahydrofolate-homocysteine methyltransferase reductase)
- myh11a (myosin, heavy chain 11a, smooth muscle)
- myh11b (myosin, heavy chain 11b, smooth muscle)
- mylka (myosin, light chain kinase a)
- mylkb (myosin light chain kinase b)
- naalad2 (N-acetylated alpha-linked acidic dipeptidase 2)
- nos2a (nitric oxide synthase 2a, inducible)
- nos2b (nitric oxide synthase 2b, inducible)
- nr1h3 (nuclear receptor subfamily 1, group H, member 3)
- ormdl1 (ORMDL sphingolipid biosynthesis regulator 1)
- ormdl2 (ORMDL sphingolipid biosynthesis regulator 2)
- ormdl3 (ORMDL sphingolipid biosynthesis regulator 3)
- p2ry12 (purinergic receptor P2Y12)
- pla2g7 (phospholipase A2, group VII (platelet-activating factor acetylhydrolase, plasma))
- pon1 (paraoxonase 1)
- postna (periostin, osteoblast specific factor a)
- postnb (periostin, osteoblast specific factor b)
- prkg1a (protein kinase cGMP-dependent 1a)
- prkg1b (protein kinase cGMP-dependent 1b)
- prkg1l (protein kinase cGMP-dependent 1, like)
- sele (selectin E)
- si:busm1-194e12.8 (si:busm1-194e12.8)
- si:dkey-159a18.1 (si:dkey-159a18.1)
- slc19a1 (solute carrier family 19 member 1)
- smad2 (SMAD family member 2)
- smad3a (SMAD family member 3a)
- smad3b (SMAD family member 3b)
- sod2 (superoxide dismutase 2, mitochondrial)
- sort1a (sortilin 1a)
- sort1b (sortilin 1b)
- tgfb2 (transforming growth factor, beta 2)
- tgfb3 (transforming growth factor, beta 3)
- tgfbr1a (transforming growth factor, beta receptor 1 a)
- tgfbr1b (transforming growth factor, beta receptor 1 b)
- tgfbr2a (transforming growth factor beta receptor 2a)
- tgfbr2b (transforming growth factor beta receptor 2b)
- timp2a (TIMP metallopeptidase inhibitor 2a)
- timp2b (TIMP metallopeptidase inhibitor 2b)
- timp4.2 (TIMP metallopeptidase inhibitor 4, tandem duplicate 2)
- timp4.3 (TIMP metallopeptidase inhibitor 4, tandem duplicate 3)
- tyms (thymidylate synthetase)
- zgc:123107 (zgc:123107)
- zgc:64002 (zgc:64002)
